Organism: Homo sapiens
Source: ChEA3 tissue library, all tissues
Content: genes co-expressed with the factor in samples of this tissue

Co-expressed genes (300):
RP11-505K9.3, GDAP1L1, NSG1, KIF5C, MYT1, TUBB2B, INA, MAP1B, PHF21B, STMN2, TUBB3, LINGO1, CRMP1, TUBA1A, GALNT9, UNCX, FNDC5, ATCAY, NICOL1, BMERB1, TMEM200C, DNAAF4, MAP6, SNN, RBFOX1,
GPC2, NUDT3, KIF3C, ELAVL3, AC000041.10, NKAIN1, RP5-878I13.1, SCRT1, CELF3, PCBD2, RUFY3, JPT1, SRPK2P1, HSD17B7P2, MARCKSL1, DPYSL4, MN1, DHRS7B, CNR1, CDK5R1, SOX4, MPPED1, KLHL35, TAGLN3, PTPN5,
RTN1, DPYSL5, ATAT1, GNG3, RP11-382A20.3, RPL23AP84, MLLT11, NSG2, NHLH1, BNIP3P10, DRAXIN, SLC44A5, LSM6P2, KIF21B, NDN, CNTN2, UCHL1, DDAH2, MAP2, MAGED4B, INSM1, JAKMIP2, ZNF726, TTC3, SAMD14,
TMEM169, FXYD6, ST8SIA2, PAFAH1B3, THSD7A, LMO1, NACAD, NCAM1, TUT4, ELAVL4, SBK1, DNAJC18, SEPTIN3, ANKRD46, GNAZ, CELF5, EML1, MEX3A, MSANTD3-TMEFF1, RPL23AP45, RFLNA, RP11-248C1.3, SVBP, DPYSL3, GNG2,
WNK2, KIAA0319, CACNB3, TTC9B, TUBB2A, FIMP1, GAREM2, GAP43, CCNI, SLIT1, LHX5, SHISAL1, NREP, EEF1DP4, AC112497.1, ARHGAP33, RBFOX2, C1QTNF7, TERF2IP, CTD-2021A8.2, ZCCHC12, BEX1, OBSCN-AS1, RP3-403A15.5, AKAP6,
ASIC1, NKAIN4, CLVS1, CIAPIN1P, APC2, CDKN1C, VPS28, GTF2IP1, LZTS1, DYNC1I2, CNIH2, IRGQ, KLC1, SRGAP3, NFASC, PDCD7, TSPYL3, RP11-397G17.1, TMEM163, CLIP3, MPP2, SLC4A8, SOX11, TRAPPC4, IGSF21,
ZFTA, RUNDC3B, TLCD3B, RP11-283C24.2, PRR36, GDF11, MTND3P25, NLGN2, DCX, MINAR1, GDPD1, GPR153, PHF14, NMNAT2, KCNG4, MATCAP1, FEZ1, CASK, H3P6, NAV1, BSCL2, RP3-384D21.2, LHX2, SOBP, SRRM3,
DNER, MAST1, DTX3, TUBAP2, STXBP1, TIA1, GPM6A, ACTL6B, MTCL3, AGAP1, SYT11, KIAA0408, STMN4, GAL3ST4, SS18L1, KIF3A, TMEM35A, RIMS3, PTPRN2, CCL27, GPR173, PPP2R5B, PCBP4, SLC8A2, PPP1R1A,
PPFIA2, CAMKV, DNAJB5, BRSK2, CELSR3, PRRT2, RP11-83J16.3, ZFHX2, ZNF428, SRRM4, KHDRBS3, NUTM2D, PAK3, CAMSAP1, HSPA12A, NFRKB, DENND6B, RP11-384C12.1, ROBO3, BASP1, XPR1, RGMB, AUTS2, DCC, RHBDL3,
ANK2, FBLL1, EBF3, ASXL3, RP11-236P24.1, EPHB1, ZC2HC1A, DCTN3, ZNF32, EBF2, BEX2, KLF7, P2RX3, AMOTL2, XKR4, SSBP3, WDR47, TRO, SYT4, CAPS2, RPSAP50, CEP170, GPR85, CTC-260E6.2, PAK5,
PARP6, CTNND2, RPS6KL1, NOVA1, CTNNA2, GDI1, CCDC92, NEUROD2, NEDD4L, AC004019.10, KIF21A, CCDC144NL, TCAF1, ZNF501, PAX2, ELAVL2, RP5-1052M9.1, DCLK2, ARHGEF9, CCDC184, RP11-613E4.5, CNGB1, LHFPL4, LEMD1, CDH12P2,
DISP3, ANKS1B, IGFBPL1, APLP1, BRD3, LIN7A, B4GALNT1, PTPRF, SATB2, CASTOR3P, NCAN, FAXC, SLC25A41, ENO2, MAPT, RUSC2, H3-3A, GNG4, CARMIL3, DSCAM, PLXNA4, RP11-77H9.1, NINL, KCNH8, SHISA7

Transcription factor: SCRT2 (scratch family transcriptional repressor 2)
